RING finger protein 43 (RNF43)
Therapeutic Target Database, clinical trial target

Gene: RNF43
Synonyms: RING-type E3 ubiquitin transferase RNF43; E3 ubiquitin-protein ligase RNF43
EC number: EC 2.3.2.27
Function: E3 ubiquitin-protein ligase that acts as a negative regulator of the Wnt signaling pathway by mediating the ubiquitination, endocytosis and subsequent degradation of Wnt receptor complex components Frizzled. Acts on both canonical and non-canonical Wnt signaling pathway. Along with RSPO2 and ZNRF3, constitutes a master switch that governs limb specification (By similarity).

Drugs by highest clinical status
Phase 2: RNF43-721 (modulator)
